Organism: Drosophila melanogaster
Source: Alliance of Genome Resources curated wild-type expression

Genes expressed here (2):
- gammaCOP (Coat Protein (coatomer) gamma): (spermatogenesis, immunohistochemistry) PMID:22553212; (adult stage, immunohistochemistry) PMID:22553212
- alphaCOP (Coat Protein (coatomer) alpha): (adult stage, immunohistochemistry) PMID:22553212; (spermatogenesis, immunohistochemistry) PMID:22553212

Further genes annotated to more specific terms (3):
vib, Rab11, sau

Structure: meiotic primary spermatocyte
Primary spermatocyte during meiosis I (GO:0007127).
Identifier: FBbt:00057145
Parent terms: is a primary spermatocyte
Child terms with annotated genes: primary spermatocyte in meiotic telophase I (3)
